# hydroxymethylglutaryl-CoA hydrolase activity

Organism: Bos taurus
Source: Gene Ontology annotations
Aspect: molecular function
Evidence codes: IEA electronic annotation

Catalysis of the reaction: (S)-3-hydroxy-3-methylglutaryl-CoA + H2O = 3-hydroxy-3-methylglutarate + CoA + H+.

Genes annotated directly (1):
- ACOT8 (acyl-CoA thioesterase 8): enables, IEA

Identifier: GO:0047994
Parent terms: is a acyl-CoA hydrolase activity
